# CREB3L2 (cAMP responsive element binding protein 3 like 2)

Organism: Homo sapiens
Source: ChEA3 tissue library, lung
Content: genes co-expressed with the factor in samples of this tissue

Co-expressed genes (300):
RRBP1, GOLGA3, AFF4, GBF1, SEC24D, SH3PXD2A, DOCK1, CREBBP, FARP1, SH3PXD2B, EP300, PRRC1, TMEM131, TTC3, CUL7, SEC16A, ZNF609, GOLGB1, ZNF703, GOLGA4, KIAA1217, SOS1, KMT2D, SEC31A, TMEM214,
FNDC3B, NYNRIN, MICAL2, KDM5B, BRPF3, KMT2C, SETD5, MGAT5, ZKSCAN1, HSPG2, KIF26B, BPTF, HIPK2, H6PD, UBN2, SEC24A, CCDC6, GFPT1, MED13L, EVC, COL5A1, DIP2C, EDEM3, AFF1, TNKS,
MRTFB, RERE, IGF2R, ASH1L, HID1, MAGED4B, AKAP11, ZNF618, MAML2, SNX33, FAM114A1, RHBDF1, COL16A1, USO1, SP1, ZC3H11A, NF1, RBFOX2, TMEM181, NCOA6, ZNF710, TRRAP, NOTCH3, HDLBP, SLC2A10,
MMP14, TMEM263, EP400, ANKRD17, MGRN1, ECM1, PI4KA, PARVA, CHPF2, SLC4A4, COPG1, TEAD3, MAP4, TBC1D16, WDFY3, TOX3, SIPA1L3, MPZL1, MTCL2, TNRC18, FOXP4, TTYH3, MED13, HECTD4, SNX19,
SLC38A11, SSC5D, COPA, PTK7, PTPRK, ERC1, TANC2, RP11-274B21.1, FBN1, LRP1, TRIM24, CHD6, PCSK1, TCAF1, RFX7, FYCO1, MAGED1, ARFGEF3, LRIG3, TCF20, GTF2I, LMAN1, LPP, RP11-162G10.1, MARF1,
ERGIC1, PRR14L, FMN1, ATP9A, DLG5, CADPS2, RUNX1, ACBD3, MIA3, FBLIM1, NAV2, PRR12, UBR3, TNFRSF19, PCDHGB7, KLHDC10, PLXNB2, P4HB, NSD1, SUPT6H, ABL1, ADCY6, SCAF8, ARHGEF11, COL6A3,
EMILIN1, ZMIZ1, WNT5A, TANC1, PLXNA3, PRRC2C, SND1, RALGAPA2, NOTCH2, PACS1, NUDT4, SERINC2, SH3BP4, VCAN, DENND2B, PAM, NEO1, PIK3C2A, BACE1, CPD, ZMYM4, SEC61A1, PRRX1, KIF1B, CLASP1,
ZDHHC9, RAPH1, SEL1L3, PCDHGB3, TXNDC5, SCARB2, ANKIB1, RGP1, SETD7, TRIM8, MXRA8, MRC2, LRP10, RIC1, MMP2, CABIN1, MED14, APP, SMG6, ATG2B, ARHGEF17, LGI2, GRAMD4, SDK1, CDK13,
TRIP12, COL3A1, ADAMTS2, WDR26, AP3D1, SIK2, FAT1, RUSF1, RBPMS, ZBED6, HIVEP1, SETD2, EPG5, NR2F2, COL4A1, ENTPD7, FZD7, ZC3H7B, MTOR, CILK1, TSPAN11, STRN, LAMB1, SVIL, MED23,
C6orf89, PARD3B, ENTPD4, EXOC7, SLC35E2B, TRIM2, HS6ST1, FKBP9, SLC39A7, KIF13A, ATP2B4, BCL9, ANTXR1, ATN1, COL4A2, TEAD1, MYO1D, THBS2, USP34, FAM193A, COL25A1, POGZ, NFIX, RP11-316K19.3, ANKHD1-EIF4EBP3,
ARID1A, TRAM2, ARHGEF40, TAB2, MAML1, RREB1, MAGI1, HMCN1, KIDINS220, UTP14C, KAT6B, ROBO1, CALD1, WNK1, PALLD, ELK4, ALDH18A1, COL12A1, ATP11A, PLOD1, POFUT2, ZNF532, FAP, RPRD2, ARHGEF12,
FN1, CDC42BPA, PCDHGA7, MARVELD1, TAOK1, BMP2K, TMTC1, TPM4, HOXB3, PSME4, EIF4G3, MYCBP2, ADGRA2, ZBTB47, KIAA0319L, SULF1, ESYT2, UGGT1, SH3RF3, BLTP1, TP53INP1, UBE4B, ARHGAP35, RANBP9, FZD1
